DGUOK-AS1
Homo sapiens, Enrichr library lncHUB lncRNA Co-Expression

Set type: genes whose expression correlates most with the named gene across public RNA-seq samples
Resource: https://amp.pharm.mssm.edu/lnchub/

Genes (100):
- AP2S1 (adaptor related protein complex 2 subunit sigma 1)
- APRT (adenine phosphoribosyltransferase)
- ATP5MJ (ATP synthase membrane subunit j)
- AUP1 (AUP1 lipid droplet regulating VLDL assembly factor)
- AURKAIP1 (aurora kinase A interacting protein 1)
- BANF1 (barrier to autointegration nuclear assembly factor 1)
- BCL7C (BAF chromatin remodeling complex subunit BCL7C)
- BOLA2 (bolA family member 2)
- BOLA2-SMG1P6 (BOLA2-SMG1P6 readthrough)
- BOLA2B (bolA family member 2B)
- BOLA3 (bolA family member 3)
- BRMS1 (BRMS1 transcriptional repressor and anoikis regulator)
- BUD31 (BUD31 spliceosome associated protein)
- C11orf98 (chromosome 11 open reading frame 98)
- C1orf35 (chromosome 1 open reading frame 35)
- CCDC12 (coiled-coil domain containing 12)
- CCDC142 (coiled-coil domain containing 142)
- CCNQ (cyclin Q)
- CDC26 (cell division cycle 26)
- CHCHD1 (coiled-coil-helix-coiled-coil-helix domain containing 1)
- COPS9 (COP9 signalosome subunit 9)
- DGUOK (deoxyguanosine kinase)
- DPY30 (dpy-30 histone methyltransferase complex regulatory subunit)
- DTYMK (deoxythymidylate kinase)
- ELOB (elongin B)
- EMC9 (ER membrane protein complex subunit 9)
- EXOSC1 (exosome component 1)
- FAM174C (family with sequence similarity 174 member C)
- FSCN3 (fascin actin-bundling protein 3)
- GADD45GIP1 (GADD45G interacting protein 1)
- GEMIN6 (gem nuclear organelle associated protein 6)
- GEMIN7 (gem nuclear organelle associated protein 7)
- HRAS (HRas proto-oncogene, GTPase)
- ITPA (inosine triphosphatase)
- LAMTOR4 (late endosomal/lysosomal adaptor, MAPK and MTOR activator 4)
- LBHD1 (LBH domain containing 1)
- LENG1 (leukocyte receptor cluster member 1)
- LSM7 (LSM7 homolog, U6 small nuclear RNA and mRNA degradation associated)
- LSMEM2 (leucine rich single-pass membrane protein 2)
- MED27 (mediator complex subunit 27)
- METTL5 (methyltransferase 5, N6-adenosine)
- MRPL20 (mitochondrial ribosomal protein L20)
- MRPL52 (mitochondrial ribosomal protein L52)
- MRPL53 (mitochondrial ribosomal protein L53)
- MRTO4 (MRT4 homolog, ribosome maturation factor)
- MZT2A (mitotic spindle organizing protein 2A)
- MZT2B (mitotic spindle organizing protein 2B)
- NAA10 (N-alpha-acetyltransferase 10, NatA catalytic subunit)
- NCBP2AS2 (NCBP2 antisense 2 (head to head))
- NDUFAF8 (NADH:ubiquinone oxidoreductase complex assembly factor 8)
- NDUFS6 (NADH:ubiquinone oxidoreductase subunit S6)
- NOL12 (nucleolar protein 12)
- NOP10 (NOP10 ribonucleoprotein)
- NPM3 (nucleophosmin/nucleoplasmin 3)
- NR2C2AP (nuclear receptor 2C2 associated protein)
- NXT1 (nuclear transport factor 2 like export factor 1)
- OXLD1 (oxidoreductase like domain containing 1)
- PAM16 (presequence translocase associated motor 16)
- PAXX (PAXX non-homologous end joining factor)
- PCGF1 (polycomb group ring finger 1)
- PET100 (PET100 cytochrome c oxidase chaperone)
- PFDN2 (prefoldin subunit 2)
- PMFBP1 (polyamine modulated factor 1 binding protein 1)
- POLE4 (DNA polymerase epsilon 4, accessory subunit)
- POLR1H (RNA polymerase I subunit H)
- POLR2H (RNA polymerase II, I and III subunit H)
- POP5 (POP5 ribonuclease P/MRP subunit)
- POP7 (POP7 ribonuclease P/MRP subunit)
- PPIH (peptidylprolyl isomerase H)
- PPP1R14B (protein phosphatase 1 regulatory inhibitor subunit 14B)
- PPP1R35 (protein phosphatase 1 regulatory subunit 35)
- PSMG3 (proteasome assembly chaperone 3)
- PTCD1 (pentatricopeptide repeat domain 1)
- PUSL1 (pseudouridine synthase like 1)
- PYM1 (PYM1 exon junction complex associated factor)
- RAD9A (RAD9 checkpoint clamp component A)
- RBX1 (ring-box 1)
- RNF181 (ring finger protein 181)
- ROMO1 (reactive oxygen species modulator 1)
- RPL35 (ribosomal protein L35)
- RPP21 (ribonuclease P subunit p21)
- SAC3D1 (SAC3 domain containing 1)
- SARNP (SAP domain containing ribonucleoprotein)
- SEM1 (SEM1 26S proteasome subunit)
- SF3B6 (splicing factor 3b subunit 6)
- SLIRP (SRA stem-loop interacting RNA binding protein)
- SNRPA (small nuclear ribonucleoprotein polypeptide A)
- SNRPG (small nuclear ribonucleoprotein polypeptide G)
- SSNA1 (SS nuclear autoantigen 1)
- SURF2 (surfeit 2)
- TMEM258 (transmembrane protein 258)
- TPRKB (TP53RK binding protein)
- TRIM39-RPP21 (TRIM39-RPP21 readthrough)
- TRMT112 (tRNA methyltransferase activator subunit 11-2)
- TSLIG1 (tRNA splicing ligase complex subunit 1)
- UBL5 (ubiquitin like 5)
- UQCC3 (ubiquinol-cytochrome c reductase complex assembly factor 3)
- ZMYND19 (zinc finger MYND-type containing 19)
- ZNF593 (zinc finger protein 593)
- ZNHIT2 (zinc finger HIT-type containing 2)
